Organism: Homo sapiens
Source: Probes & Drugs

Targets (5):
- ALDH1A1 (aldehyde dehydrogenase 1 family member A1): biochemical pActivity 4.4
- RORC (RAR related orphan receptor C): biochemical pActivity 5.68
- TSHR (thyroid stimulating hormone receptor): biochemical pActivity 4.6
- SMN1 (survival of motor neuron 1, telomeric): biochemical pActivity 6.35
- MAPT (microtubule associated protein tau): biochemical pActivity 4.35

Compound: PD232208
